GO term: glyoxylate metabolic process
Species: Macaca mulatta
Database: Gene Ontology annotations
Description: The chemical reactions and pathways involving glyoxylate, the anion of glyoxylic acid, HOC-COOH.
Identifier: GO:0046487
Synonyms: glyoxylate metabolism
Parent terms: is a aldehyde metabolic process; is a monocarboxylic acid metabolic process
Child terms with annotated genes: glyoxylate catabolic process (2)
Aspect: biological process
Evidence codes: IBA biological aspect of ancestor; IEA electronic annotation

Genes annotated directly (3):
- HYI (hydroxypyruvate isomerase (putative)): involved in, IBA
- AGXT (alanine--glyoxylate aminotransferase): involved in, IEA
- GRHPR (glyoxylate and hydroxypyruvate reductase): involved in, IEA

Further genes annotated to more specific terms (1):
AGXT2
